Organism: Sus scrofa
Source: Gene Ontology annotations
Aspect: biological process
Evidence codes: IEA electronic annotation

Genes annotated directly (1):
- PAXIP1 (PAX interacting protein 1): involved in, IEA

Further genes annotated to more specific terms (3):
- ASCL2 (achaete-scute family bHLH transcription factor 2)
- E2F7 (E2F transcription factor 7)
- E2F8 (E2F transcription factor 8)

GO term: chorion development
The biological process whose specific outcome is the progression of a chorion from an initial condition to its mature state. This process begins with the formation of the structure and ends with the mature structure. The chorion is an extraembryonic membrane.
Identifier: GO:0060717
Parent terms: is a extraembryonic membrane development
Child terms with annotated genes: chorionic trophoblast cell differentiation (3)
